Organism: Canis lupus familiaris
Source: Gene Ontology annotations
Aspect: biological process
Evidence codes: IEA electronic annotation; ISS sequence or structural similarity

Genes annotated directly (2):
- NOG (noggin): involved in, IEA
- SOX9 (SRY-box transcription factor 9): involved in, ISS

Further genes annotated to more specific terms (1):
SIX2

GO term: somatic stem cell population maintenance
Any process by which an organism retains a population of somatic stem cells, undifferentiated cells in the embryo or adult which can undergo unlimited division and give rise to cell types of the body other than those of the germ-line.
Identifier: GO:0035019
Parent terms: is a stem cell population maintenance
Child terms with annotated genes: mesenchymal stem cell maintenance involved in nephron morphogenesis (1)
